Organism: Homo sapiens
Source: Enrichr library ARCHS4 TFs Coexp
Set type: genes whose expression correlates most with the named gene across public RNA-seq samples
Resource: http://amp.pharm.mssm.edu/archs4

Genes (299):
AADAT, AC009120.3, AC092881.1, AC115617.2, ACTG1P22, ADH5, ALG6, AMER1, ANKFY1, ANKRD13B, AP3M2, ARHGAP12, ASAH2B, ASPM, ASXL3, ATMIN, ATRX, BAZ2B, BCL9, BNIP3P17, BRCA1, BRMS1L, BTC, BTF3L4, C19orf33,
C1GALT1C1L, C5orf34, C9orf72, CAB39L, CALML4, CASD1, CBX5, CCDC14, CCDC7, CCDC88A, CCN3, CCNJ, CCNJP2, CCT2, CD24, CDC7, CDK1, CDR2L, CDY4P, CENPE, CEP152, CEP57, CFAP298, CHCHD3, CHPF2,
CHRFAM7A, CLSPN, CNOT10, CNOT7, CPSF3, CROCCP3, CSNK1G1, CTD-2550O8.7, CWC22, CYCSP24, DCHS2, DCLRE1C, DCP2, DDIAS, DDX52, DDX53, DHX36, DPY19L3, DPYSL5, DUSP19, DZIP1, EEF1DP2, EPHA7, EPM2AIP1, ERCC6L,
ESCO2, EXO1, EXOSC3, FAM222B, FAM86EP, FASTKD1, FBXO11, FBXO21, FBXO22, FGD1, FKBP3, FKBP6, FXYD6, FZD3, G2E3, GABPA, GAREM2, GOPC, GPR63, GRIP1, HACE1, HAUS6, HDAC2, HECTD2, HMGB1P41,
HNRNPA1, HNRNPDL, HNRNPLL, HNRNPMP1, HNRNPR, HSPD1P7, HTR2A, HTR2B, IFT140, IFT70B, IGDCC4, IGHJ2P, INTS5, ISOC1, KBTBD3, KBTBD6, KDM5B, KIF15, KIF23, KIF4A, KLF12, KLHL3, LCN2, LONRF1, LRR1,
LRRC40, MAGED4B, MAGI1, MAP3K1, MASTL, MKLN1, MMS19, MORF4L1, MRPL42, MRPS31P5, MSL3B, NCOA1, NEMF, NOL4, NOL4L, NONO, NOP56P2, NPAP1P3, NPM1P26, NR2C1, NRDC, NUF2, NUSAP1, NXPH2, PAIP1,
PARD3, PAWR, PBK, PBRM1, PCDHB10, PCMT1, PDE4DIPP1, PDGFD, PFN2, PGAP1, PHF21B, PIBF1, PIMREG, PJVK, PKIA, PLEKHH2, PLRG1, POU2F1, PRPF40A, PSIP1, PSMA2P2, PTGR3, PTPN4, PURG, QRSL1,
RB1CC1, RBBP4, RBBP8, RBM26, RCN2, RIF1, RIMKLB, RNF111, RP11-1396O13.2, RP11-142L4.3, RP11-204M4.2, RP11-212D19.5, RP11-296O14.1, RP11-313J2.1, RP11-359M6.2, RP11-379B18.1, RP11-382D8.3, RP11-390P2.2, RP11-407P18.1, RP11-55K22.2, RP11-562I5.2, RP11-678L1.1, RP11-849F2.7, RP11-95J11.1, RP4-728D4.3,
RP4-814D15.1, RP5-1021I20.4, RPL17P40, RPL23AP60, RPL23AP84, RPL23AP88, RPL5, RPL5P18, RPL5P25, RPS10P2, RPS26, RPS3AP14, RPS3AP3, RPS3AP53, RSL24D1P11, RUFY3, SAAL1, SALL2, SALL3, SCYL2, SEC14L1P1, SEH1L, SENP6, SERTM1, SETD6,
SGO2, SLC25A27, SLC41A1, SMARCA5, SMC3, SMIM15, SNRPGP10, SOX11, SOX4, SP8, SRSF12, SRSF3, ST18, STMN1, SUPV3L1, SYNPR, TAF1B, TAF9B, TEX56P, TIGAR, TMEM17, TMSB15A, TOGARAM1, TOP2A, TPT1P10,
TRIM13, TRIM36, TRIM60P18, TTLL1, TUBB2B, UBE2V2, UBL5P2, URB2, URI1, USP1, USP44, USP6, VASH2, WASF1, WNK3, WSB1, XPO5, YWHAQ, ZBTB41, ZBTB44, ZDHHC21, ZFP82, ZFP90, ZIC2, ZMYM4,
ZNF141, ZNF146, ZNF182, ZNF253, ZNF280C, ZNF41, ZNF410, ZNF436, ZNF548, ZNF570, ZNF582, ZNF608, ZNF614, ZNF644, ZNF697, ZNF711, ZNF721, ZNF730, ZNF737, ZNF780B, ZNF829, ZNF83, ZNF841, ZNF91

Gene set: ZNF607 human tf ARCHS4 coexpression
